Organism: Macaca mulatta
Source: Gene Ontology annotations
Aspect: biological process
Evidence codes: IEA electronic annotation

Genes annotated directly (2):
- SOX9 (SRY-box transcription factor 9): involved in, IEA
- DACT1 (dishevelled binding antagonist of beta catenin 1): involved in, IEA

GO term: negative regulation of beta-catenin-TCF complex assembly
Any process that stops, prevents or reduces the frequency, rate or extent of beta-catenin-TCF complex assembly.
Identifier: GO:1904864
Synonyms: down regulation of beta-catenin-TCF complex assembly; down regulation of beta-catenin-TCF complex formation; down-regulation of beta-catenin-TCF complex assembly; down-regulation of beta-catenin-TCF complex formation; downregulation of beta-catenin-TCF complex assembly; downregulation of beta-catenin-TCF complex formation
Parent terms: is a negative regulation of protein-containing complex assembly; is a regulation of beta-catenin-TCF complex assembly
Regulates: negatively regulates beta-catenin-TCF complex assembly
